GO term: protein-containing complex
Species: Xenopus laevis
Database: Gene Ontology annotations
Description: A stable assembly of two or more macromolecules, i.e. proteins, nucleic acids, carbohydrates or lipids, in which at least one component is a protein and the constituent parts function together.
Identifier: GO:0032991
Synonyms: macromolecular complex; macromolecule complex; protein containing complex
Parent terms: is a cellular_component
Child terms with annotated genes: condensin complex (4); origin recognition complex (6); gamma-tubulin complex (3); outer kinetochore (13); Prp19 complex (3); radial spoke (3); stereocilia ankle link complex (1); collagen trimer (7); DNA replication factor C complex (2); transcription regulator complex (130); hemoglobin complex (13); proteasome regulatory particle (9); eukaryotic translation initiation factor 2 complex (1); eukaryotic translation initiation factor 3 complex (24); eukaryotic translation elongation factor 1 complex (3); nascent polypeptide-associated complex (2); troponin complex (12); microtubule associated complex (70); Arp2/3 protein complex (11); spectrin (4); cohesin complex (9); F-actin capping protein complex (5); proteasome activator complex (5); proteasome regulatory particle, base subcomplex (4); proteasome regulatory particle, lid subcomplex (1); prefoldin complex (11); myosin complex (44); proteasome core complex, beta-subunit complex (4); proteasome accessory complex (18); junctional membrane complex (7); intraciliary transport particle (15); intraciliary transport particle A (4); intraciliary transport particle B (8); septin complex (1); SCAR complex (2); Ndc80 complex (6); Rad17 RFC-like complex (1); mismatch repair complex (5); protein-DNA complex (68); protein-lipid complex (4); DNA recombinase mediator complex (1); CAF-1 complex (4); TSC1-TSC2 complex (1); BBSome (6); Seh1-associated complex (7); MKS complex (3); ESCRT complex (16); UFD1-NPL4 complex (2); MCM complex (16); signaling receptor complex (37); apoptosome (1); electron transfer flavoprotein complex (3); Ski complex (2); GATOR2 complex (5); canonical inflammasome complex (3); FHF complex (3); WASH complex (6); ER membrane insertion complex (7); FAR/SIP/STRIPAK complex (1); glycoprotein complex (14)
Aspect: cellular component
Further genes annotated only to more specific terms: 2172
Evidence codes: IDA direct assay; IEA electronic annotation; IPI physical interaction; ISS sequence or structural similarity

Genes annotated directly (10):
- birc5l.S (baculoviral IAP repeat-containing 5 like S homeolog): part of, IPI with ufd1.S PMID:16322459
- cpeb1.L (cytoplasmic polyadenylation element binding protein 1 L homeolog): part of, IPI with tacc3.S PMID:10635326
- eif4e1b.S (eukaryotic translation initiation factor 4E family member 1B S homeolog): part of, IPI with tacc3.S PMID:10635326
- elavl2.L (ELAV like neuron-specific RNA binding protein 2 L homeolog): part of, IDA PMID:16930598
- krt8.S (keratin 8, gene 1 S homeolog): part of, IPI with UniProtKB:P05784 PMID:1691189
- lsm14a.L (LSM14A mRNA processing body assembly factor L homeolog): part of, IPI with prmt1.S PMID:17074753
- prmt1.S (protein arginine methyltransferase 1 S homeolog): part of, IPI with lsm14a.L PMID:17074753
- tacc3.S (transforming acidic coiled-coil containing protein 3 S homeolog): part of, IPI with eif4e1b.S PMID:10635326
- ttr.L (transthyretin L homeolog): part of, IDA PMID:11080066
- wnt11b.L (wingless-type MMTV integration site family, member 11B L homeolog): part of, IPI with wnt5a.S PMID:18927149; IPI with wnt5a.S PMID:19747829

Genes annotated directly: part of, IEA (82):
mier1.S, ncstn.S, kcnj8.S, pdha1.S, ern1.S, apc.S, kcnj8.L, kcnj11.S, hdac1.L, bcl10.S, ern2.S, med20.S, sin3a.S, casp10.L, ncor2.S, hnrnpab.S, strn.S, ctnnbip1.L, ern2.L, hdac2.S, atg14.L, crb2.S, casp8.L, erlin2.S, ncstn.L,
ern1.L, upf3b.S, osbpl11.S, ppie.L, mtrex.L, mier2.S, mier1.L, stau1.S, dyrk2.S, hdac2.L, ccnc.L, polrmt.L, sdf2l1.L, osbpl9.S, upf3b.L, sin3a.L, atg12.S, osbpl11.L, lamb1.S, rfc3.L, hdac1.S, sdf2.L, pdha1.L, crb2.L, ncor1.S,
lamb1.L, XB5969698.S, cd44.L, kcnj21.S, sdf2.S, osbpl9.L, uvrag.S, strada.L, mier3.L, mga.L, ncor1.L, dyrk2.L, lamb2.S, sdf2l1.S, mier3.S, ctnnbip1.S, cd44.S, apc.L, casp10.S, osbpl10.L, kcnj11.L, dmd.1.L, mier2.L, bcl10.L, kcnj21.L,
atg5.L, apc2.L, upf3a.L, kat5.L, uvrag.L, stau1.L, hnrnpab.L

Genes annotated directly: part of, ISS (5):
- id2.L (inhibitor of DNA binding 2 L homeolog)
- id2.S (inhibitor of DNA binding 2 S homeolog)
- lhx1.L (LIM homeobox 1 L homeolog)
- lmo2.S (LIM domain only 2 S homeolog)
- nkx2-5.S (NK2 homeobox 5 S homeolog)
